Organism: Homo sapiens
Source: DisGeNET, curated associations
Class: Sign or Symptom

Associated genes (84):
- IL1B (interleukin 1 beta): score 0.40; CTD; 6 papers
- IL6 (interleukin 6): score 0.40; CTD; 3 papers
- TNF (tumor necrosis factor): score 0.40; CTD; 11 papers
- TRPV1 (transient receptor potential cation channel subfamily V member 1): score 0.40; CTD; 4 papers
- NGF (nerve growth factor): score 0.39; CTD; 1 papers
- TRPV4 (transient receptor potential cation channel subfamily V member 4): score 0.38; CTD; 1 papers
- GFAP (glial fibrillary acidic protein): score 0.37; CTD; 1 papers
- TRPA1 (transient receptor potential cation channel subfamily A member 1): score 0.37; CTD; 3 papers
- GRIN2B (glutamate ionotropic receptor NMDA type subunit 2B): score 0.36; CTD; 1 papers
- IL10 (interleukin 10): score 0.36; CTD; 2 papers
- AIF1 (allograft inflammatory factor 1): score 0.35; CTD; 1 papers
- GRIN1 (glutamate ionotropic receptor NMDA type subunit 1): score 0.34; CTD; 1 papers
- HMGB1 (high mobility group box 1): score 0.34; CTD; 1 papers
- CCL2 (C-C motif chemokine ligand 2): score 0.34; CTD; 1 papers
- EDN1 (endothelin 1): score 0.33; CTD; 1 papers
- OPRM1 (opioid receptor mu 1): score 0.33; CTD; 1 papers
- MAPK1 (mitogen-activated protein kinase 1): score 0.33; CTD; 2 papers
- PTGS2 (prostaglandin-endoperoxide synthase 2): score 0.33; CTD; 2 papers
- TAC1 (tachykinin precursor 1): score 0.33; CTD; 9 papers
- ADM (adrenomedullin): score 0.32; CTD; 1 papers
- AGER (advanced glycosylation end-product specific receptor): score 0.32; CTD; 1 papers
- CNR2 (cannabinoid receptor 2): score 0.32; CTD; 2 papers
- IL1RN (interleukin 1 receptor antagonist): score 0.32; CTD; 4 papers
- P2RX3 (purinergic receptor P2X 3): score 0.32; CTD; 1 papers
- MAPK8 (mitogen-activated protein kinase 8): score 0.32; CTD; 1 papers
- SLC12A5 (solute carrier family 12 member 5): score 0.32; CTD; 1 papers
- AVP (arginine vasopressin): score 0.31; CTD; 1 papers
- BDKRB2 (bradykinin receptor B2): score 0.31; CTD; 3 papers
- GDNF (glial cell derived neurotrophic factor): score 0.31; CTD; 1 papers
- HTR2A (5-hydroxytryptamine receptor 2A): score 0.31; CTD; 2 papers
- NOS1 (nitric oxide synthase 1): score 0.31; CTD; 1 papers
- NTF3 (neurotrophin 3): score 0.31; CTD; 1 papers
- PDYN (prodynorphin): score 0.31; CTD; 1 papers
- PRKCE (protein kinase C epsilon): score 0.31; CTD; 3 papers
- MAPK3 (mitogen-activated protein kinase 3): score 0.31; CTD; 2 papers
- PTGS1 (prostaglandin-endoperoxide synthase 1): score 0.31; CTD; 1 papers
- THBD (thrombomodulin): score 0.31; CTD; 1 papers
- MFN2 (mitofusin 2): score 0.31; CTD; 1 papers
- AGT (angiotensinogen): score 0.30; CTD; 1 papers
- ALOX12 (arachidonate 12-lipoxygenase, 12S type): score 0.30; CTD; 1 papers
- ALOX5 (arachidonate 5-lipoxygenase): score 0.30; CTD; 1 papers
- BDKRB1 (bradykinin receptor B1): score 0.30; CTD; 3 papers
- CACNA2D1 (calcium voltage-gated channel auxiliary subunit alpha2delta 1): score 0.30; CTD; 3 papers
- CALCA (calcitonin related polypeptide alpha): score 0.30; CTD; 4 papers
- CAMK2A (calcium/calmodulin dependent protein kinase II alpha): score 0.30; CTD; 1 papers
- CCKBR (cholecystokinin B receptor): score 0.30; CTD; 1 papers
- CNR1 (cannabinoid receptor 1): score 0.30; CTD; 1 papers
- COMT (catechol-O-methyltransferase): score 0.30; CTD; 1 papers
- CRHR1 (corticotropin releasing hormone receptor 1): score 0.30; CTD; 1 papers
- CSK (C-terminal Src kinase): score 0.30; CTD; 1 papers
- DRD3 (dopamine receptor D3): score 0.30; CTD; 1 papers
- FOS (Fos proto-oncogene, AP-1 transcription factor subunit): score 0.30; CTD; 1 papers
- HOXD1 (homeobox D1): score 0.30; CTD; 1 papers
- IGF1 (insulin like growth factor 1): score 0.30; CTD; 1 papers
- IL1A (interleukin 1 alpha): score 0.30; CTD; 1 papers
- CXCL8 (C-X-C motif chemokine ligand 8): score 0.30; CTD; 2 papers
- INSR (insulin receptor): score 0.30; CTD; 1 papers
- ITGA2 (integrin subunit alpha 2): score 0.30; CTD; 1 papers
- KNG1 (kininogen 1): score 0.30; CTD; 17 papers
- MC1R (melanocortin 1 receptor): score 0.30; CTD; 1 papers
- MMP3 (matrix metallopeptidase 3): score 0.30; CTD; 1 papers
- MPZ (myelin protein zero): score 0.30; CTD; 1 papers
- NOS2 (nitric oxide synthase 2): score 0.30; CTD; 2 papers
- TNFRSF11B (TNF receptor superfamily member 11b): score 0.30; CTD; 1 papers
- PNOC (prepronociceptin): score 0.30; CTD; 2 papers
- PRKCG (protein kinase C gamma): score 0.30; CTD; 2 papers
- PRKCZ (protein kinase C zeta): score 0.30; CTD; 1 papers
- MAPK7 (mitogen-activated protein kinase 7): score 0.30; CTD; 1 papers
- MAPK9 (mitogen-activated protein kinase 9): score 0.30; CTD; 1 papers
- PTGER1 (prostaglandin E receptor 1): score 0.30; CTD; 1 papers
- PTHLH (parathyroid hormone like hormone): score 0.30; CTD; 1 papers
- RAF1 (Raf-1 proto-oncogene, serine/threonine kinase): score 0.30; CTD; 1 papers
- SCN10A (sodium voltage-gated channel alpha subunit 10): score 0.30; CTD; 1 papers
- SPARC (secreted protein acidic and cysteine rich): score 0.30; CTD; 1 papers
- SYN2 (synapsin II): score 0.30; CTD; 1 papers
- TACR1 (tachykinin receptor 1): score 0.30; CTD; 2 papers
- VIP (vasoactive intestinal peptide): score 0.30; CTD; 1 papers
- CACNA1H (calcium voltage-gated channel subunit alpha1 H): score 0.30; CTD; 2 papers
- CARTPT (CART prepropeptide): score 0.30; CTD; 1 papers
- PROKR1 (prokineticin receptor 1): score 0.30; CTD; 1 papers
- SCN11A (sodium voltage-gated channel alpha subunit 11): score 0.30; CTD; 1 papers
- P2RX2 (purinergic receptor P2X 2): score 0.30; CTD; 1 papers
- GAL (galanin and GMAP prepropeptide): score 0.30; CTD; 1 papers
- PROK2 (prokineticin 2): score 0.30; CTD; 1 papers

Disease: Mechanical Allodynia
UMLS: C2936719
